# EphrinA-EPHA pathway

Organism: Homo sapiens
Source: Harmonizome dataset PID Pathways
Set type: pathway
Association: protein-pathway associations from curated pathways
Measurement: association by literature curation

Genes (8):
- EFNA5 (ephrin A5)
- EPHA2 (EPH receptor A2)
- EPHA3 (EPH receptor A3)
- EPHA4 (EPH receptor A4)
- EPHA5 (EPH receptor A5)
- EPHA6 (EPH receptor A6)
- EPHA7 (EPH receptor A7)
- EPHA8 (EPH receptor A8)

Link: http://public.ndexbio.org/#/network/1fd12dbd-6192-11e5-8ac5-06603eb7f303
